Cell type: Perivascular cell, Undefined
Species: Mus musculus
Database: CellMarker 2.0
Papers: Oxidative Stress Product, 4-Hydroxy-2-Nonenal, Induces the Release of Tissue Factor-Positive Microvesicles From Perivascular Cells Into Circulation. Arteriosclerosis, thrombosis, and vascular biology 2020 (PMID 33028097)
Tissue: Undefined
Condition: normal

Marker genes (2):
- Cd248 (CD248 antigen, endosialin): experiment (PMID 33028097)
- α-SMA: experiment (PMID 33028097)
